# ARID3A (AT-rich interaction domain 3A)

Organism: Homo sapiens
Source: ChIP-Atlas target genes
Method: ChIP-seq peaks within 1 kb of the transcription start site, averaged over public experiments; at most 1,000 genes are listed

Genes ranked by mean peak score (1000):
SMARCD2 INTS5 REXO1 WDR74 HEXIM2 MTRNR2L2 KDM3A ILF2 ABCB8 CDK12 KDM5C PPP6R1 MTRNR2L8 SPATC1L ANKRD36 DHX16 SIRT4 RTTN RMND1 DCPH1 RGPD2 RGPD1 SLC33A1 SLC25A25 NAIF1
CFB ASNSD1 ASDURF KMO PIH1D1 SP1 ANKRD40 IPO4 RPL26 BCAS2 BDH1 GRWD1 DHX8 DNM2 EPS15 COG3 OGT PRMT5 ETV4 LRCH4 FBXO24 TBL1X TMCO6 VNN3P POLR3E
COX16 PCNP PSMB7 TOM1L2 DRC3 DDX18 ACBD4 JADE1 SPRED2 FBXL18 C18orf63 RBM25 TNFRSF10B LETM2 KIFBP PPP6R3 TOMM40L TYW1B EVI5L SAXO2 EFL1 ALKBH7 TFE3 KHSRP H4C4
BCL2L1 SP5 ARNT ZNF821 ANKRD36B SPATA2 NR2F1 SP2 LEAP2 ANKRD1 GPR108 ZSWIM3 ACOT8 KDM8 USPL1 HMGB1 RAB5B KCNMB3 ZNF585B POLR1H PAFAH2 UTP3 TK2 MTRNR2L10 CUL2
KAT6B ZNF789 SUCLG1 POLG PABPN1 PHB2 TIA1 RPN2 PLEKHG2 ZW10 KNL1 REP15 ANKRD36C RPL27 IFT46 KLK10 NCOA7 H2BC5 AKR1B10 CCDC12 WDR43 MIA3 HAX1 PDCD6 SLC35E2A
THOC5 BTRC COPS3 TIMM10 KRTAP2-3 ATP5F1B SNRPC FGA TMEM160 COQ7 TBC1D10B MYL11 FANCM MTRNR2L9 ATP6V1F GRB7 ATF7IP FAM186A SECISBP2 KPNA6 HNRNPH2 HMGN4 ALOXE3 REEP6 PCSK4
CEP63 ANAPC13 SARS1 CYP7A1 G6PC1 NGDN PNN DCTN1 SSBP1 YJU2 HEXIM1 SCN2A MDC1 GLTPD2 RPS29 EFHD1 SRF PWWP2A RBM28 NDUFAF5 ESF1 EIF3F AZGP1 MAPRE2 SULT6B1
CEBPZOS SIRT5 WDPCP TUBD1 SLC18B1 RPS6KB1 MDH1 PEX3 ADAT2 ZNF618 PFDN4 ACOT7 CALHM5 PPIL3 NIF3L1 YWHAG SPRY1 OS9 AKR1C4 RAB11B INO80C MST1L RPL22L1 CREBL2 OSBP
BLOC1S5 CCL20 PPRC1 HBP1 CRLS1 ATXN7L3B NFE2L2 STAT3 LSG1 UBB FRRS1L PSMD3 CTH TUT1 TMEM60 PHTF2 CLUL1 KLB AMBRA1 ARMH3 INO80B SRARP MOK TNRC18 COPS4
TANK NME1-NME2 NME1 BPNT1 H2BC17 H2AC17 PRPF6 MED23 SETD1B IRF9 HOXB9 SHF CSTF3 ATL2 USO1 GAS2 TTC5 SLFN14 SCN1A INTS8 HOXA3 PPIP5K2 GIN1 ELF1 RNF5
CHD9 AGPAT1 MRPS15 CNKSR3 SYBU DTD2 MBNL1 TFPT TAL1 PRPF31 PRIM2 ANKHD1-EIF4EBP3 ANKHD1 CSTF1 AURKA ALG10 BDH2 MRPL15 COMMD2 CIC ZNRF3 ATP5MC2 PROSER1 NHLRC3 SNRNP70
DPP9 CNIH1 SLC35E2B TOP3B SACM1L FABP1 MCTS1 SRI ATP6V0E1 SHOC1 H4C3 NEK1 NEDD4 WDR36 COX7B APOA2 RBBP5 MED1 OGFOD2 AGFG2 NFATC2IP LMAN2L PIK3CA CALM2 PIGM
LRP11 CCDC174 PPARD RAB11A NKAP NR0B2 DNAJB4 PMM1 AP4E1 SNAP29 PI4KA FASTKD1 THUMPD1 NUF2 TMPPE KIAA0319L GLB1 CD164 ADPGK GBA1 MUCL1 TTI2 VTN SARM1 RPL38
F11 ATG2A ZNF687 TTC31 NDUFAF1 CCDC142 YARS2 MYDGF HNMT HSD17B2 GFOD1 RNF43 IL1RN ARHGEF1 NLK ETV5 BRI3BP GTF2H4 RPS7 MTF2 ECHDC1 SNRPD2 QPCTL LRP10 HNRNPL
ACYP2 XRCC5 ADH4 GABARAP RHOH NUP205 AP1M1 AARS2 SULT2A1 STX16 DENND2B SKIC3 MTO1 ARSK TMEM192 CFAP418 XKR9 SMG8 LACTB2 KIF15 KIAA1143 GSTA4 ALG10B LIMS1 TRNAU1AP
GABARAPL1 ZBTB45 RGS20 CSDE1 TCERG1 MRPL40 LUC7L2 HIRA FMC1-LUC7L2 FMC1 COA6 A1CF MTMR4 GPANK1 CSNK2B CLCN3 NPAS4 BACH1 LGALSL CCDC59 ZNHIT3 NDUFA2 IK GCNT2 ABHD2
PSMD9 HPD APOH C2 TMEM205 SLC38A9 MTRNR2L6 ING1 CCDC159 TRMT1 SUOX C8A SRSF2 MFSD11 EVI5 SF3A3 POLR2J3 MRPS23 RPS14 CPVL AK2 VWA5A TMEM259 RPL36 DNAJC2
C4BPA PLXNA2 DLC1 CCDC66 FGD4 KRTAP3-1 CES3 ANKRD17 TATDN3 NSL1 H3C6 UGT2B10 G3BP1 NEURL3 IMP4 EIF2B5 CEP70 VMA22 TRIP4 ACVR1 NFKBIZ LIN54 APOB TMEM245 CCR6
CACYBP TTC3 MPND MED16 RIOX1 CAPS2 NUP107 CRB1 KHDC4 FLAD1 ZNF100 H2BC13 H2AC13 KIF22 PALB2 GSPT1 DCTN5 AHCY PEAK1 PCK1 MAF1 HMG20A FBXO11 EIF2B3 E2F6
BRCA1 AIG1 TCF7L2 SLC45A4 UGT2B4 ZBTB5 TMEM242 NRL TBX3 TARS1 RSRC1 CYTH2 MRPS33 MRPL54 DCAF15 APBA3 TNFRSF19 KRR1 KLHL20 ALG5 RPL22 H4C8 GALK2 COPS2 CNEP1R1
TNPO1 KDM5D EEF2 AKR1C3 RPL6 OSGEPL1 WDCP PES1 BZW2 WDR13 POLQ PRRC2C LARP4 COL4A6 COL4A5 SMC4 LOX IFT80 CDK5RAP1 VPS25 TAF7 SLC25A28 RFFL ALS2 UBE2B
CDKL3 TRUB2 COQ4 RBSN PCBP2 NFIA TSFM TMEM167B NDUFS4 MARCHF2 LSM5 H2AC15 RFX1 PTP4A1 CCL16 SERPINA7 SCAF11 DCAF7 CPHXL UTP14C IL15RA H2AC4 TYW1 SBDS UQCRH
LRRC41 ABT1 RRS1 LDLRAD4 ATF6 AJUBA VTA1 UQCRC2 SLC11A2 NMBR TREX1 AGA SYS1 MTMR14 ABCC2 ZCCHC4 TOM1 COPB2 SPAG7 SP3 RPS3A JUP GRAP2 JAML ANP32E
COPZ1 WDR12 LENG9 CLTA CARF YAP1 TUBB4B DRAP1 CGGBP1 C11orf68 TBPL1 NOXA1 CASZ1 TOMM40 NR1H3 FGL1 CMC2 ACP2 ZNF430 SAMD4A PMVK MED18 CNIH4 EIF2AK3 SERPIND1
BMF BAG6 ZNF473 ZNF362 ZBTB20 VRK3 SHB MRPS18C HELQ EFNA1 SNAP47 JMJD4 GTF2H2C CCN2 ZSCAN31 PRAME H4C5 STK11IP RGPD8 RGPD6 RGPD5 CRK HRG SLC22A10 DAD1
PLCB1 TIMM44 PKM ITGB3BP EFCAB7 PHLDB2 METTL9 JARID2 SEC22B RABGGTA AKTIP KIAA1217 KANSL3 CBY3 MRPL1 GORASP2 SLC44A1 CCNC TINF2 SLC7A6 RALGAPB LRIF1 CREB3L1 COIL CDON
ARSB ZNF623 AP3S2 SDR39U1 PRMT1 CTNNB1 AURKB ATP2C1 YLPM1 OPN5 ZNF91 ZNF106 SLC24A1 OPA1 MAN2A2 INTS14 H4C12 TBX19 STARD10 SAR1B RIF1 FBH1 ANKRD16 TIGD2 PCIF1
TMEM101 PMPCB MGST2 LPAR6 DHRS3 CASS4 PSMB4 DNAJB12 ZNF609 BMS1 ADSS2 INTS12 GSTCD GNB2 ZNF165 POR PCDHB12 SLC60A2 DEDD DCAF11 WDR81 TMEM9 TK1 PRKAB2 CHD1L
C3orf86P ZNF778 ZNF335 PAXBP1 BAZ2A ZNF513 INTS10 HDGFL2 H4C11 RCC1 PSMA1 TSHZ1 SLC7A11 SERPINF1 PHLPP1 NR5A2 DNMT1 SUPT7L SLC4A1AP SF3B6 FAM228B EXOC2 ATG101 RHAG DHRS9
ABHD16A ZSCAN25 TRIM28 TMC7 SNX17 NIP7 EIF2B4 COG8 SLC41A2 GYPA GJB1 TRIB1 TACO1 MAT2B KDSR AFM STIP1 SPC24 RNF8 ZNF44 TAF1C PLEKHB2 LENG1 GRIPAP1 FMO4
EPC1 PARK7 PAK4 MRPL44 IFTAP FLRT3 TJP3 CRADD HSD17B14 ARHGAP18 ACSL1 ABLIM1 RPS13 PNKD GATAD1 DUSP11 DCTN4 ARMC12 VPS45 SPIDR RPL35A DRC9 ZWILCH RPL4 RBM48
PEX1 MOV10L1 HAL ZNF184 CNOT6 WDR11 EIF1AD C12orf57 BANF1 BABAM1 ARID5B UAP1 SUPV3L1 NOL8 CENPP GOT1 USP30 PPP2R2A FRA10AC1 CREB3L2 NLRC4 IPO9 H2BC4 GTF2H2C_2 MADD
IL1R1 HSP90AB1 FGFR2 ZSCAN12 TAF15 PCDHB13 MYADM DUSP6 CCDC198 TMBIM1 SLC39A3 NFKB1 RNF169 RCL1 MEIS1 CWC25 AURKAIP1 TTR SLC25A23 NFATC2 MBNL2 KIF16B DIP2C-AS1 B4GALT4 DSTYK
SEC13 CLTC PCDHB4 LTA4H PTCD3 POLR1A ENSA ASXL2 ICA1L SH3D19 RETSAT OPTN IFT52 HYCC1 CCDC3 SUFU CCAR2 ACTR1A RHBDD1 IRS1 APOF ZNF76 UGT2B7 TRAF2 SEC14L1
TMT1B CFLAR CDC25A ZMPSTE24 STX2 CCDC88A COPS7A ZNF787 TOX4 SPART RPL7 RDH10 RAB2B MNAT1 MED13 KATNB1 H3-3B COX7A2 PHF10 GOLT1A EIF5A2 DBP RINT1 HNRNPC ZSCAN9
ZNF3 TCF3 SOX6 KDM1A GATA4 DENND4A C11orf58 NEK7 GOLPH3L FDXR SCNM1 SCML1 LYSMD1 H4C15 H4C14 TFB1M MBNL3 INTS9 HMBOX1 SLC25A19 RAB33B MYC CADM2 ATN1 PRG4
KCTD2 ATP5PD OPA3 DENR CCL8 FRYL SPOP SEC23A CASP10 ZBTB10 SGK1 RPL32 MESP1 FCGRT AQR WBP1L PIP4P1 NBR1 CPQ RAB37 PLEKHM3 NUP214 KMT2B JMY SELENOP
GEMIN2 EIF3G BCO2 HNRNPUL1 HNF4A AP3M1 ADK RPL23 RBMS1 PIKFYVE IFT56 HINT3 GPR39 STN1 SRSF3 DGCR8 NFX1 DNAAF3 CDIPT SLC35B1 RPS26 IL4R FBXO5 COQ5 STT3A
PRND NUP54 LGALS8 CHD4 CHCHD2 ZNF764 VILL SCAND1 PSMF1 KAT7 CNOT1 MOB1B KIF3B HTR5A HIKESHI VAMP4 SLC25A44 RPL3 PRKDC MCM4 GTF2B FKBP8 STEEP1 ZNF670 TTC39C
RPS6 NOP16 HIGD2A GOT2 GATAD2A ADIPOR1 SPOCD1 SLC28A1 PCNA DHPS CDS2 RAI14 ZC3H10 TPD52L2 RBM17 PRAC2 PAK1IP1 MOCS3 DPM1 C6orf52 ANKRD28 TRMT2A TDRD7 RANBP1 MICA
